Regulator: YY1 (YY1 transcription factor)
Organism: Homo sapiens
Source: RegNetwork

Targets (3157):
AAMDC, AAMP, AARS2, AASDHPPT, ABAT, ABCA3, ABCA7, ABCB10, ABCB11, ABCB4, ABCE1, ABHD14B, ABHD16B, ABI3, ABL2, ACACA, ACADSB, ACADVL, ACAT2, ACBD4, ACKR3, ACOT12, ACOT7, ACP2, ACSL4,
ACSS2, ACTC1, ACTG1P20, ACTL10, ACTR1A, ACTR3, ACTR3B, ACTR8, ACTRT3, ADAM17, ADAMTS4, ADAR, ADIRF, ADK, ADNP, ADORA2A, ADORA2B, ADRA1B, ADRA1D, ADSS1, ADTRP, AFP, AFTPH, AGBL2, AGBL5,
AGGF1, AGO2, AGO4, AGPS, AGRP, AGT, AHI1-DT, AHSG, AIDA, AIG1, AIP, AKAP3, AKAP7, AKIRIN2, AKR1C1, AKR1C3, AKT1, AKT1S1, ALB, ALDH16A1, ALDH3A2, ALDH3B2, ALDH6A1, ALG12, ALG13,
ALG3, ALG5, ALKBH1, ALKBH5, ALKBH8, ALOX12-AS1, ALOX5AP, ALOXE3, ALYREF, AMBP, AMD1, AMDHD2, AMIGO3, AMT, ANAPC7, ANGEL2, ANGPTL6, ANKAR, ANKHD1, ANKHD1-EIF4EBP3, ANKK1, ANKRD11, ANKRD13A, ANKRD13C-DT, ANKRD17,
ANKRD2, ANKRD24, ANKRD30BL, ANKRD36, ANKRD36B, ANKRD37, ANKRD54, ANP32A, ANP32B, AOC3, AP1G1, AP1M1, AP1M2, AP2A1, AP2B1, AP3D1, AP3M1, AP3S1, AP4M1, AP4S1, AP5M1, APBA3, APBB3, APC, APEH,
APEX1, APH1A, APIP, APLP2, APOA2, APOBEC4, APOC1, APOH, APOOL, APPBP2, APPL1, APRT, APTR, ARCN1, ARF1, ARF3, ARFGEF2, ARGLU1, ARHGAP1, ARHGAP22, ARHGAP24, ARHGAP30, ARHGAP36, ARHGEF7, ARHGEF9,
ARID1A, ARID2, ARID3A, ARID4A, ARID4B, ARL10, ARL17A, ARL17B, ARL5A, ARL6IP5, ARL6IP6, ARL8B, ARMC6, ARMCX4, ARMH3, ARNT, ARPC1A, ARPC3, ARRDC1-AS1, ARSG, ARV1, ASAP2, ASB2, ASB3, ASCC1,
ASCL1, ASF1A, ASH1L, ASL, ASMTL, ASNSD1, ASPHD1, ASPNAT, ASPSCR1, ATE1, ATF4, ATF5, ATF6B, ATG13, ATG14, ATG16L2, ATG4B, ATG9B, ATN1, ATP13A1, ATP13A3-DT, ATP2C1, ATP5F1A, ATP5MC1, ATP5MC2,
ATP5MF, ATP5PB, ATP5PD, ATP6V0D1, ATP6V1F, ATP6V1G2, ATP6V1G2-DDX39B, ATP7B, ATP8B2, ATPAF2, ATRAID, ATXN10, ATXN1L, ATXN2L, ATXN7L2, ATXN7L3B, AUP1, AURKA, AUTS2, AXDND1, B3GALT6, B3GNT5, B4GALT7, B4GAT1, B9D2,
BABAM2, BACE1-AS, BAD, BAG3, BAGE, BAGE2, BAGE3, BAGE4, BAGE5, BANP, BATF, BAX, BAZ1B, BBIP1, BBS10, BBS2, BBS4, BCAR3, BCAS1, BCAS4, BCCIP, BCKDHA, BCL10, BCL2L1, BCL2L10,
BCL2L2, BCL2L2-PABPN1, BCL6B, BCL7B, BCLAF1, BDH2, BDKRB1, BDNF-AS, BDP1, BEST3, BET1, BET1L, BEX4, BID, BIRC6, BLOC1S5, BMPR1A, BOD1, BOLA3-DT, BOP1, BPIFB2, BPNT1, BRAF, BRCA1, BRD1,
BRD3, BRF1, BRK1, BRMS1, BROX, BRPF3, BRSK1, BSCL2, BSN-DT, BTBD7, BTF3, BTF3L4, BTG1, BTRC, BUD13, BUD23, C12orf43, C12orf60, C14orf119, C16orf46, C16orf54, C18orf54, C19orf48P, C19orf84, C1orf174,
C1orf198, C1orf50, C1R, C1S, C2, C2CD2L, C2orf42, C4orf33, C4orf36, C4orf46, C5orf15, C7orf25, C8orf44, C8orf44-SGK3, C9orf163, C9orf43, CA14, CA5A, CAB39L, CABLES2, CABP5, CACNA1H, CACNG4, CAD, CALR,
CAMK2D, CAMKMT, CAMLG, CAND2, CAPG, CAPN2, CAPZA1, CARD19, CARD8, CARD8-AS1, CASTOR1, CATSPERG, CATSPERQ, CAVIN3, CBFB, CBLL1, CBR3, CBS, CBX3P2, CBX4, CBX5, CBY2, CCAR1, CCDC106, CCDC107,
CCDC116, CCDC121, CCDC124, CCDC13, CCDC138, CCDC14, CCDC142, CCDC167, CCDC174, CCDC183-AS1, CCDC186, CCDC43, CCDC59, CCDC6, CCDC71, CCDC71L, CCDC90B, CCDC92, CCL13, CCL14, CCM2, CCNC, CCND1, CCND3, CCNE1,
CCNK, CCNL2, CCNT2-AS1, CCNYL1, CCP110, CCR5, CCT2, CCT3, CCT6B, CCT7, CD19, CD247, CD2BP2, CD37, CD4, CD44, CD59, CD68, CD7, CD70, CD79B, CDC34, CDC42SE2, CDC45, CDCA5,
CDH11, CDH15, CDIN1, CDIPTOSP, CDK13, CDK4, CDK5RAP2, CDK6, CDKL5, CDS2, CEACAM1, CEBPB, CEBPD, CELF3, CELF6, CELSR3, CENATAC, CENPK, CENPL, CENPO, CEP126, CEP135, CEP350, CEP57, CERT1,
CETP, CFAP119, CFAP184, CFAP20, CFAP410, CFAP418-AS1, CFAP96, CFAP97D1, CFTR, CGGBP1, CGREF1, CHAC2, CHASERR, CHCHD10, CHCHD5, CHD3, CHFR, CHGB, CHID1, CHKB, CHKB-CPT1B, CHKB-DT, CHMP4A, CHMP4B, CHMP6,
CHRD, CHRNB1, CHRNG, CHTOP, CIAO2A, CIAPIN1, CIB2, CIITA, CILK1, CIMAP1D, CIMIP5, CIP2A, CIZ1, CKAP2, CKS2, CLASP2, CLASRP, CLCN2, CLCN3, CLDN5, CLIC1, CLK1, CLK2, CLLU1, CLN3,
CLPP, CLRN2, CLSTN1, CMC4, CMTM3, CNGA4, CNIH1, CNKSR3, CNNM2, CNOT1, CNOT2, CNOT3, CNOT6, CNPY4, CNTFR, COA4, COA8, COG1, COG4, COL16A1, COL1A2, COMMD9, COMT, COPA, COPE,
COPS3, COPS6, COQ4, COQ5, COQ7, COQ9, CORO1A, CORO2A, COX10-DT, COX14, COX20, COX4I1, COX5A, COX6A1, COX7B, COX7C, COX8A, CPE, CPEB4, CPN2, CPNE1, CPNE9, CPSF2, CPSF6, CPT1B,
CRADD, CRAMP1, CRAT, CRB3, CRBN, CREB3L2, CREB3L4, CREBBP, CRELD2, CRIP3, CRK, CRKL, CRTAC1, CRY1, CRYZ, CSAD, CSDE1, CSE1L, CSNK1G2, CSNK2A1, CSPG4P1Y, CSPP1, CST3, CST9, CSTF1,
CSTF2T, CSTL1, CTBP1, CTCF, CTDSP1, CTF1, CTIF, CTNNA2, CTSA, CTSK, CTU2, CUEDC2, CUL3, CUL4B, CUTALP, CX3CL1, CXCL16, CXCR4, CXorf65, CXXC1, CYB561, CYB5D2, CYB5R3, CYB5R5, CYP1A2,
CYP1B1, CYP3A5, DACH2, DAP3, DARS2, DAXX, DBH, DBP, DCAF11, DCAF6, DCAKD, DCBLD1, DCN, DCP1B, DDA1, DDAH1, DDX17, DDX19B, DDX20, DDX28, DDX39B, DDX41, DDX47, DDX49, DDX56,
DDX6, DEAF1, DEDD, DEGS2, DEK, DENND1C, DENND3, DENND5B-AS1, DEPDC5, DESI1, DET1, DEXI, DFFA, DGCR2, DGKA, DHPS, DHRS4-AS1, DHX35, DHX36, DHX38, DHX9, DIAPH1, DIDO1, DIMT1, DIRAS2,
DLD, DLEU1, DLEU2L, DLG1, DLG4, DLG5-AS1, DLK1, DLK2, DLX3, DLX6, DMKN, DMRT2, DNAH2, DNAJB12, DNAJB14, DNAJB4, DNAJC10, DNAJC16, DNAJC2, DNAJC21, DNAJC25, DNAJC25-GNG10, DNAJC27-AS1, DNASE1L1, DNASE2,
DND1, DNLZ, DNM1, DNMBP, DNMT1, DOC2GP, DOCK2, DOCK3, DOCK4, DOCK8, DOK1, DOK7, DOLK, DPAGT1, DPEP1, DPH3, DPH6, DPP9, DPRXP4, DPY19L2P3, DPYSL2, DQX1, DRAP1, DRC3, DRC8,
DRC9, DRD5, DSCAM, DSCR8, DSE, DTD1, DTL, DTYMK, DUSP10, DUSP11, DUSP12, DUSP22, DUT, DVL3, DYNC1H1, DYNC1LI2, DYNC2I2, DYNLL1, DYNLT4, DYRK1A, DYRK1B, DYSF, E2F7, E4F1, EAF1,
EARS2, EBAG9, EBI3, EBPL, ECD, ECE1, ECE2, ECEL1P2, ECH1, ECHDC3, EDN1, EEA1, EEF1E1, EEF1E1-BLOC1S5, EEF1G, EEF2, EFNB3, EFR3A, EGFR, EGR1, EHD1, EHD3, EHF, EHMT2, EIF1,
EIF2AK1, EIF2AK3, EIF2B3, EIF2B4, EIF2D, EIF2S3, EIF3A, EIF3D, EIF3J-DT, EIF3L, EIF4A1, EIF4B, EIF4EBP1, EIF4G1, EIF4G2, EIF4G3, ELAPOR2, ELAVL1, ELL3, ELOB, ELOVL2, ELP5, ELP6, EMC1, EMC7,
EMC9, EME2, EMG1, EML2, EMSY, EN1, ENC1, ENDOD1, ENO1, ENO1-AS1, ENPP7, ENSA, ENTPD3-AS1, ENTPD6, ENTR1, EOGT, EP300, EPAS1, EPC1, EPC2, EPM2AIP1, EPN2, EPOP, ERAL1, ERBB2,
ERBB3, ERCC5, ERH, ERI3, ERICH4, ESCO1, ESD, ETFB, ETV4, EVC2, EVL, EXO1, EXOC3L1, EXOSC1, EXOSC2, EXOSC3, EXOSC5, EXOSC7, EXOSC9, EXTL3, EZR, FAAP20, FABP3, FABP5P3, FAF2,
FAHD2B, FAIM, FAM120A, FAM124A, FAM149B1, FAM163B, FAM168A, FAM193B, FAM201A, FAM219B, FAM229A, FAM66B, FAM66C, FAM76B, FANCA, FANCD2, FANCM, FARSA, FARSB, FAS, FASTK, FAU, FBLL1, FBRS, FBXL17,
FBXL18, FBXL19, FBXL19-AS1, FBXL21P, FBXL8, FBXL9P, FBXO24, FBXO28, FBXO31, FBXO38, FBXO4, FBXO42, FBXW4, FBXW5, FCER1A, FCER2, FCGR2B, FCGR3B, FCMR, FDPS, FEM1A, FEM1B, FEN1, FERMT3, FGA,
FGB, FGD5-AS1, FGF14-IT1, FGF21, FGF5, FGF7P3, FGF7P6, FGG, FGL1, FHIP2B, FHIT, FIBP, FIP1L1, FIRRE, FIZ1, FKBP1AP1, FLJ38576, FLJ42351, FLT1, FLT3LG, FMC1, FMO3, FN1, FNDC3A, FNDC8,
FNTB, FOCAD, FOS, FOXA3, FOXF1, FOXL2NB, FPGT, FPGT-TNNI3K, FRA10AC1, FRAS1, FRMD6-AS1, FRS3, FSAF1, FTH1, FTL, FTO, FTSJ1, FTSJ3, FUS, FUT3, FUT6, FUT7, FUZ, FXYD1, FXYD3,
FZD10, FZD5, G6PC1, G6PC3, GABPA, GADD45GIP1, GAL3ST3, GALNS, GALR2, GAN, GANC, GAPDH, GARIN5A, GART, GATAD1, GATAD2B, GATB, GATC, GBA1, GBF1, GBP1, GBX2, GCAT, GCDH, GDAP1,
GDE1, GDF10, GDI1, GEMIN4, GEMIN5, GEMIN8P4, GFRA3, GGA3, GGPS1, GHITM, GID4, GID8, GIGYF2, GINS1, GINS3, GIT2, GJA4, GJB1, GK, GLB1, GLB1L, GLG1, GLIPR1, GLO1, GLOD4,
GLP2R, GLT8D1, GLTPD2, GMFB, GNA15, GNAO1-AS1, GNAS, GNG3, GNGT2, GNL3L, GNPDA2, GNPTG, GOLGA4, GON4L, GON7, GPATCH3, GPATCH4, GPBP1, GPBP1L1, GPER1, GPKOW, GPR132, GPR137, GPR162, GPR18,
GPR183, GPR19, GPR27, GPR55, GPRC5C, GPX2, GRAMD1B, GRAMD2B, GRHL3, GRK1, GRPEL2, GRWD1, GS1-24F4.2, GSC, GSDMA, GSDMD, GSK3A, GSTO2, GTF2E1, GTF2F1, GTF2IRD2, GTF2IRD2B, GTF3C2, GTF3C4, GTF3C6,
GTPBP3, GTSE1-DT, GUCY2D, GUSB, H1-1, H2AC11, H2AC12, H2AC13, H2AC17, H2AC18, H2AC19, H2AC20, H2AC21, H2AC25, H2AC6, H2AC7, H2AC8, H2AJ, H2AX, H2BC10, H2BC13, H2BC14, H2BC17, H2BC21, H2BC3,
H2BC7, H2BC9, H3-3A, H3-3B, H3C1, H3C10, H3C12, H3C14, H3C15, H3C2, H3C4, H3C6, H3C8, H3P6, H4C1, H4C11, H4C12, H4C2, H4C3, H4C5, H4C6, H4C9, HACD2, HACD3, HACD4,
HAGHL, HAGLR, HAMP, HAPSTR1, HARBI1, HARS2, HAS2, HAX1, HBE1, HBP1, HCAR2, HCFC1, HCFC2, HCG4B, HCN3, HCST, HDAC1, HDAC2, HDAC3, HDGFL3, HDHD5-AS1, HDLBP, HECTD2, HECTD4, HEIH,
HEPACAM, HES5, HEXD, HEXIM1, HEXIM2, HIF1A, HIGD2A, HIGD2B, HILPDA, HINT2, HIPK1, HIPK2, HLA-DMA, HLA-DMB, HLA-DPA1, HLA-DPB1, HLA-DQA1, HLA-DQA2, HLA-DQB1, HLA-DRA, HLA-DRB1, HLA-F-AS1, HLF, HMG20B, HMGA1,
HMGCL, HMGN2, HNF1A, HNRNPA1, HNRNPA1P10, HNRNPC, HNRNPD, HNRNPF, HNRNPH3, HNRNPK, HNRNPL, HNRNPUL1, HOMEZ, HOOK2, HOXA10, HOXA10-HOXA9, HOXA11, HOXA3, HOXA5, HOXA7, HOXB13, HOXB7, HOXC12, HOXC13, HOXD1,
HOXD11, HOXD13, HOXD4, HPN, HPS3, HS2ST1, HSCB, HSD17B8, HSD3B2, HSD3B7, HSF2BP, HSH2D, HSP90AA1, HSP90B1, HSPA12B, HSPA14, HSPA1A, HSPA4, HSPA5, HSPD1, HTT-AS, HUS1, HVCN1, IBA57, ID1,
ID3, IDH3G, IDI1, IER2, IER3IP1, IFI27, IFIT1, IFIT5, IFITM4P, IFNB1, IFNG, IFT70B, IFT80, IGF2BP1, IGFBP1, IGFBP5, IGFL1, IGFL3, IGSF1, IK, IL12A, IL12RB1, IL1B, IL1RN, IL21R,
IL2RG, IL4, IL4I1, IL5, ILF3-DT, IMMP1L, IMMT, IMP3, IMP4, INA, INE2, ING4, ING5, INHA, INHBA-AS1, INO80, INO80B, INO80E, INPP5K, INPPL1, INTS13, INTS14, INTS6, IP6K1, IPO11,
IPO8, IPPK, IQANK1, IRAK1BP1, IRF2, IRF7, IRS1, IRX4, ISCU, ISM2, ISOC2, IST1, ITCH, ITFG1, ITGA4, ITGAL, ITGAX, ITGB1BP1, ITIH2, IVL, IWS1, JADE2, JDP2, JMJD6, JOSD2,
JUN-DT, JUP, KANSL1, KAT7, KATNAL1, KATNIP, KBTBD3, KBTBD6, KBTBD7, KBTBD8, KCNAB3, KCNJ6, KCNN3, KCTD10, KCTD19, KDELR2, KDM2A, KDM4A-AS1, KDM6B, KDM7A-DT, KEAP1, KHDC4, KHDRBS1, KIAA0319L, KIAA1143,
KIAA1191, KIF13B, KIF15, KIF1B, KIF20A, KIFC2, KIR3DL1, KIRREL2, KLC4, KLHDC3, KLHDC4, KLHL21, KLHL25, KLHL28, KLHL29, KLHL42, KLLN, KMT2E, KMT2E-AS1, KMT5B, KNL1, KNSTRN, KNTC1, KPNA5, KPNB1,
KPTN, KRABD4, KRCC1, KRT1, KRT13, KRT14, KRT15, KRT16, KRT19, KRT31, KRT5, KRT6A, KRT6C, KRT75, KRT80, KRTAP13-1, KRTDAP, KXD1, KYAT1, KYAT3, L3MBTL1, LACTB2-AS1, LAD1, LAMA3, LAMC3,
LAPTM4A, LARS2, LAT, LBH, LCMT1, LCOR, LCP1, LDLR, LEMD2, LEO1, LETM2, LGALS1, LGALS8-AS1, LGI4, LGTN, LHFPL7, LHPP, LHX6, LIAS, LIMD1, LIMD1-AS1, LIMS1, LINC-PINT, LINC00240, LINC00574,
LINC00649, LINC00847, LINC00879, LINC01089, LINC01134, LINC01144, LINC01465, LINC01530, LINC01619, LINC01749, LINC02908, LLGL1, LLGL2, LMAN1, LMNB1, LMNB2, LNP1, LNPK, LOC100128164, LOC100128568, LOC100130451, LOC100130987, LOC100133315, LOC100240735, LOC100287944,
LOC100289361, LOC100289511, LOC100379224, LOC100505549, LOC100506023, LOC100506100, LOC100506207, LOC100507351, LOC100507557, LOC148696, LOC150776, LOC283710, LOC283856, LOC285074, LOC399715, LOC440173, LOC642852, LOC646903, LOC648987, LOC728739, LOC728743, LOC729683, LOC730183, LONP1, LONRF1,
LOXL1-AS1, LPXN, LRFN5, LRG1, LRIG2, LRP11, LRPPRC, LRRC32, LRRC37A3, LRRC41, LRRC46, LRRC61, LRRC70, LRRC73, LRRC8A, LRRTM3, LRSAM1, LRWD1, LSM1, LSM10, LSM14A, LSM5, LSP1, LSP1P5, LSR,
LSS, LTB4R, LTB4R2, LTBP2, LTO1, LUC7L2, LUC7L3, LY6G5C, LY86, LYPLA1, LYPLAL1-DT, LYRM4, LYRM7, LYSMD3, MAD2L1BP, MADD, MAF1, MAGEC1, MAGEC2, MAIP1, MAL, MAL2, MAN1B1-DT, MAN2A1, MAP1LC3B,
MAP2K3, MAP2K4, MAP3K11, MAP3K12, MAP3K4, MAP3K7CL, MAP4, MAP4K5, MAP7, MAPK1, MAPK13, MAPK3, MAPK8IP3, MAPK9, MARCHF6, MARCKS, MARK2, MARK3, MARS1, MAST4, MAT1A, MAT2A, MATR3, MAZ, MBD1,
MBTPS1, MCAM, MCCC1, MCFD2, MCL1, MCM2, MCM5, MCMBP, MCTP2, MDC1, MDFIC, MDM4, MDP1, MECP2, MED11, MED18, MED19, MED20, MED23, MED25, MED27, MED29, MED31, MED8, MEMO1,
MEPCE, METAP1D, METTL23, METTL25, METTL3, METTL4, METTL6, MFAP1, MFN1, MFN2, MFNG, MGAT4B, MGME1, MGP, MGRN1, MIB1, MICALL2, MIEF2, MIER1, MIF, MIGA1, MINDY3, MIOS, MIP, MIR100HG,
MIR1226, MIR1227, MIR1236, MIR124-3, MIR1244-1, MIR1244-2, MIR1244-3, MIR125B2, MIR1260B, MIR1281, MIR146B, MIR1470, MIR148B, MIR1538, MIR1539, MIR17, MIR17HG, MIR181A2HG, MIR18A, MIR1914, MIR195, MIR19A, MIR19B1, MIR20A, MIR2110,
MIR26B, MIR3124, MIR3143, MIR3153, MIR3184, MIR3190, MIR3193, MIR320A, MIR320D2, MIR3606, MIR3610, MIR3652, MIR3654, MIR3655, MIR3665, MIR374A, MIR3912, MIR3913-1, MIR3936, MIR3936HG, MIR3939, MIR4309, MIR4324, MIR4426, MIR4472-2,
MIR4500HG, MIR450A1, MIR450A2, MIR450B, MIR4515, MIR4521, MIR4522, MIR4523, MIR4638, MIR4665, MIR4691, MIR4733, MIR4736, MIR4751, MIR4754, MIR4769, MIR4781, MIR4787, MIR4797, MIR483, MIR484, MIR497, MIR5090, MIR5187, MIR5188,
MIR542, MIR564, MIR5708, MIR593, MIR603, MIR611, MIR631, MIR632, MIR636, MIR658, MIR659, MIR762, MIR9-1HG, MIR9-3HG, MIR92A1, MIR99A, MIRLET7C, MIRLET7I, MIS12, MIX23, MKKS, MKS1, MLF2, MLH1, MLLT3,
MLPH, MLST8, MMADHC, MMD, MMD2, MMRN2, MNT, MOB1A, MOGAT3, MON1A, MON1B, MORC3, MORF4L1, MORN4, MPC2, MPDU1, MPEG1, MPZ, MRGPRE, MRGPRF, MRM3, MRPL11, MRPL20-AS1, MRPL21, MRPL32,
MRPL34, MRPL36, MRPL40, MRPL46, MRPL47, MRPL49, MRPL50, MRPL52, MRPL9, MRPS11, MRPS12, MRPS14, MRPS15, MRPS17, MRPS18A, MRPS18B, MRPS21, MRPS26, MRPS27, MRPS35, MRPS7, MRTFB, MS4A7, MSANTD2, MSC,
MSGN1, MSH3, MSMO1, MSRA, MST1L, MTA1, MTCH2, MTCP1, MTDH, MTERF4, MTFP1, MTHFR, MTHFS, MTMR14, MTMR4, MTMR9, MUC4, MUS81, MUTYH, MVB12A, MVP, MXD4, MYC, MYCBP2, MYEF2,
MYEOV, MYH11, MYH14, MYL11, MYL2, MYLK-AS1, MYNN, MYO1D, MYO1G, MYO3B, MYO5A, MYO7A, MYO9B, MYSM1, MZB1, MZF1, MZF1-AS1, N4BP2L2, NAA16, NAA35, NACA, NACA2, NAGK, NAGPA, NAP1L1,
NAP1L4, NAPEPLD, NAPSA, NARF, NARS1, NASP, NAT10, NBDY, NBEAL1, NBEAL2, NCAPD2, NCBP2, NCDN, NCEH1, NCK1, NCKAP1L, NCOA3, NDC1, NDE1, NDFIP1, NDRG3, NDST2, NDUFA13, NDUFA6, NDUFA6-DT,
NDUFA9, NDUFAF7, NDUFAF8, NDUFB1, NDUFB5, NDUFS2, NEAT1, NEB, NECAP1, NEDD8, NEDD8-MDP1, NEK6, NELFA, NELFB, NELFCD, NEU1, NEUROG2, NF1, NF2, NFAT5, NFATC3, NFE2L1, NFE2L2, NFKBIA, NFKBIB,
NFKBIE, NFKBIL1, NFYB, NFYC, NFYC-AS1, NHLRC1, NIBAN3, NINJ2, NIP7, NIT1, NKIRAS1, NKIRAS2, NME2, NME3, NMU, NNAT, NNMT, NOC2L, NOD2, NOL3, NOL7, NOM1, NOP53, NOP58, NORAD,
NOS2, NOTCH3, NOTO, NOTUM, NOXO1, NPC2, NPIPA1, NPM1, NPNT, NPRL2, NPTN, NQO1, NR0B2, NR1H3, NR2C2, NR3C1, NR5A1, NRDE2, NRF1, NRON, NSD2, NSMCE2, NSMCE4A, NT5C3A, NT5DC2,
NTF3, NUCKS1, NUCLEOLIN, NUDCD3, NUDT21, NUFIP1, NUP133, NUP188, NUP205, NUP214, NUP35, NUP43, NUP50-DT, NUP88, NUSAP1, NUTF2, NXF1, OARD1, OAZ1, OAZ2, OCIAD1, ODAD3, ODAM, ODR4, OGFOD1,
OPA3, OPRM1, OPTN, OR13J1, OR1I1, OR51L1, OR52K2, OR56A5, ORMDL2, OSBPL11, OSCAR, OSGIN2, OSM, OST4, OTUD3, OTUD6B, OXA1L, OXLD1, OXSR1, P2RX7, P2RY11, P2RY8, P4HA1, PAF1, PAGR1,
PAH, PALLD, PAN3, PANK1, PANK2, PANK4, PANX1, PAPOLA, PAPOLB, PAPOLG, PARD3, PARP1, PARP2, PARP9, PARTICL, PASK, PATZ1, PBX3, PCAT6, PCBP1, PCBP1-AS1, PCBP4, PCDH7, PCDHB7, PCDHGB7,
PCED1A, PCF11, PCGF2, PCIF1, PCMT1, PCMTD1, PCMTD2, PCNA, PCNT, PCP2, PDE4D, PDE4DIP, PDE5A, PDE6D, PDF, PDGFRA, PDGFRB, PDHX, PDIA6, PDXK, PECR, PEF1, PEG3, PELP1, PERP,
PET100, PEX1, PEX12, PEX19, PFAS, PFDN6, PFKL, PFN1, PFN3, PGBD3, PGBD4, PGM5-AS1, PGRMC1, PHB2, PHC3, PHF12, PHF19, PHF5A, PHLDB3, PIAS3, PIERCE1, PIEZO2, PIGL, PIGN, PIGP,
PIGS, PIGV, PIGZ, PIH1D1, PIN4, PIP4K2B, PITPNM1, PITX2, PKM, PKNOX1, PKP1, PLA2G6, PLAGL1, PLCG1, PLCG2, PLEKHF2, PLEKHG2, PLEKHJ1, PLIN2, PLOD3, PLPBP, PLSCR1, PLXNB2, PLXNC1, PMF1,
PMS2P4, PNISR, PNKP, PNPLA4, PNPLA6, PNRC2, POGLUT1, POLD2, POLE, POLE3, POLE4, POLK, POLL, POLM, POLR1A, POLR2A, POLR2J3, POLR3D, POLR3E, PON3, POP4, POSTN, POT1, POU2AF1, POU2F3,
PPA1, PPCDC, PPDPF, PPIA, PPID, PPIL1, PPIL3, PPME1, PPP1CC, PPP1R10, PPP1R12B, PPP1R14B, PPP1R21, PPP1R37, PPP1R8, PPP2CA, PPP2R2A, PPP2R2B, PPP2R5A, PPP4R1L, PPP4R2, PPP4R3B, PPRC1, PQBP1, PRCD,
PRDM2, PRDX1, PREB, PREPL, PRF1, PRH1-PRR4, PRICKLE3, PRKAB2, PRKAR1A, PRKAR1B, PRKAR2B, PRKCSH, PRM1, PRM2, PRMT1, PRMT6, PRODH2, PROM2, PRORP, PRORSD1P, PRPF38A, PRPF38B, PRPF39, PRPF40A, PRPSAP1,
PRPSAP2, PRR14, PRR15L, PRR7-AS1, PRRC1, PRRC2A, PRRC2C, PRRT3-AS1, PRRT4, PRSS8, PRXL2B, PSMA1, PSMA2, PSMA3-AS1, PSMA7, PSMB1, PSMB11, PSMB3, PSMB4, PSMB5, PSMB6, PSMB8-AS1, PSMB9, PSMC5, PSMD13,
PSMD3, PSMD5, PSMD8, PSMF1, PSTK, PTBP1, PTBP2, PTCD2, PTDSS2, PTEN, PTENP1, PTGES2-DT, PTGES3L, PTGES3L-AARSD1, PTGR3, PTHLH, PTMA, PTMS, PTPA, PTPDC1, PTPN6, PTPRA, PTPRCAP, PTPRM, PTRH1,
PTRHD1, PUM1, PUS10, PUS3, PXDC1, PXK, PXMP2, PXN-AS1, PYCR2, PYCR3, PYY2, QKI, QRSL1, QTRT1, RAB10, RAB11FIP5, RAB13, RAB14, RAB1A, RAB1B, RAB21, RAB22A, RAB2A, RAB34, RAB39B,
RAB4B, RAB4B-EGLN2, RAB5C, RAB6A, RAB7A, RABAC1, RABEP1, RAC1, RACGAP1, RACK1, RAD1, RAD21, RAD23B, RAD50, RAD52, RAET1G, RAET1L, RAF1, RALGDS, RALY, RAN, RANBP3, RANBP6, RANGAP1, RANGRF,
RAPGEFL1, RAPH1, RARA, RASAL3, RASGRF1, RASGRP2, RASSF5, RAX, RBL1, RBM10, RBM12, RBM12B, RBM14, RBM14-RBM4, RBM15-AS1, RBM26, RBM26-AS1, RBM3, RBM33, RBM39, RBM48, RBM5, RBM5-AS1, RBM7, RBM8A,
RBMX, RBMXL1, RBP4, RCAN1, RCC1L, RCE1, RCL1, RCOR3, REC8, RECQL4, RECQL5, REPIN1, RER1, RETREG2, RFT1, RFX7, RGL2, RGS1, RHBDD2, RHBDL1, RHOB, RIC8A, RIF1, RIMOC1, RIMS2,
RIOK1, RIOK2, RIOK3, RIT1, RITA1, RMI1, RMND1, RMND5A, RMRP, RNASE7, RNASEH2A, RNASEH2C, RND3, RNF138, RNF139, RNF145, RNF167, RNF2, RNF25, RNF32, RNF4, RNF5, RNF5P1, RNF7, RNU11,
RNU12, ROCK1P1, RORA, RPA2, RPAIN, RPGRIP1L, RPL11, RPL12, RPL13, RPL13A, RPL13AP17, RPL13AP5, RPL14, RPL15, RPL17, RPL17-C18orf32, RPL18, RPL18A, RPL21, RPL21P28, RPL23A, RPL24, RPL26, RPL27, RPL28,
RPL29, RPL3, RPL30, RPL32, RPL34, RPL35, RPL35A, RPL36, RPL39, RPL4, RPL6, RPL7, RPL7A, RPL7L1, RPL8, RPN1, RPP25L, RPP30, RPP38, RPP40, RPRD1A, RPRD1B, RPRD2, RPRML, RPS10,
RPS10-NUDT3, RPS11, RPS13, RPS14, RPS15, RPS15A, RPS17, RPS18, RPS19, RPS24, RPS25, RPS26, RPS27, RPS27A, RPS28, RPS6KA3, RPS6KB2, RPSA2, RPTOR, RRAS, RRM1, RRP12, RRP1B, RRP7A, RRP7BP,
RSBN1, RSF1, RSPH1, RSRC2, RTF1, RTL10, RTL6, RTN2, RTN4IP1, RUNX3, RXRB, S100A13, S1PR4, SAFB, SAFB2, SALL4, SAP30, SAPCD1, SAPCD2, SAR1B, SARAF, SART3, SASS6, SAT2, SAXO6,
SBSN, SCAF1, SCAF4, SCAF8, SCAMP1, SCAND1, SCARNA1, SCARNA12, SCARNA16, SCEL, SCFD1, SCFD2, SCIMP, SCML2, SCN5A, SCNN1G, SCO2, SCRN1, SCX, SCYL2, SCYL3, SDC1, SDE2, SDF4, SDR42E1,
SEC14L1, SEC16A, SEC23IP, SEC61G, SELENOP, SELENOS, SEMA3A, SEMA7A, SENP7, SEPHS1, SEPHS2, SEPSECS, SEPTIN2, SEPTIN4, SEPTIN7, SEPTIN8, SEPTIN9, SERAC1, SERBP1, SERINC1, SERINC3, SERP1, SERPINE2, SERPINF1, SERPINF2,
SESN1, SET, SETD2, SETD3, SETD5, SETD6, SF1, SF3A1, SF3A2, SF3A3, SF3B3, SFMBT2, SFSWAP, SGCE, SGTB, SH2D3C, SH2D4B, SH2D6, SH3BP5, SH3BP5L, SH3D19, SH3GLB1, SH3RF2, SH3YL1, SHD,
SHH, SHLD1, SHOX, SHPRH, SHROOM1, SIAH2, SIDT2, SIRAL1, SIRT2, SIX5, SKAP1, SKIDA1, SKIL, SLC12A2-DT, SLC12A4, SLC14A2, SLC16A13, SLC16A14, SLC17A5, SLC1A5, SLC22A20P, SLC25A16, SLC25A19, SLC25A3, SLC25A36,
SLC25A44, SLC25A45, SLC25A5, SLC25A6, SLC26A3, SLC29A2, SLC2A11, SLC2A12, SLC2A4RG, SLC2A5, SLC30A1, SLC30A9, SLC31A2, SLC35D4, SLC35E1, SLC35E3, SLC35F5, SLC35G1, SLC38A1, SLC39A5, SLC39A7, SLC39A9, SLC3A2, SLC44A1, SLC4A9,
SLC61A1, SLC68A1, SLC6A9, SLC7A1, SLC7A5, SLC7A5P1, SLC7A5P2, SLC7A7, SLCO4A1, SLF2, SLIRP, SLIRP-OT1, SLITRK5, SLMAP, SLX4IP, SLX9, SMAD6, SMAD7, SMARCA4, SMARCD3, SMC1A, SMC5-DT, SMCR8, SMG5, SMG7-AS1,
SMIM18, SMIM30, SMPD4, SNAI3-AS1, SNAP25, SNAP25-AS1, SNAP29, SNAPC2, SNAR-G2, SNF8, SNHG11, SNHG15, SNHG17, SNHG20, SNHG32, SNHG8, SNORA14B, SNORA15, SNORA24, SNORA27, SNORA29, SNORA31, SNORA38, SNORA41, SNORA48,
SNORA50C, SNORA60, SNORA67, SNORA68, SNORA69, SNORA71D, SNORA71E, SNORA72, SNORA7A, SNORA9, SNORD10, SNORD102, SNORD104, SNORD105B, SNORD12, SNORD126, SNORD12B, SNORD12C, SNORD139, SNORD16, SNORD18A, SNORD18B, SNORD18C, SNORD24, SNORD32A,
SNORD33, SNORD34, SNORD35A, SNORD36A, SNORD36B, SNORD36C, SNORD37, SNORD43, SNORD48, SNORD51, SNORD52, SNORD58A, SNORD58B, SNORD58C, SNORD61, SNORD68, SNORD82, SNORD83A, SNORD88A, SNORD88C, SNORD95, SNORD96A, SNORD96B, SNRPB, SNRPC,
SNRPF, SNRPN, SNU13, SNX1, SNX10, SNX13, SNX17, SNX18, SNX20, SNX5, SOAT2, SOCS3, SON, SORBS3, SOST, SOX14, SP140, SP3, SP5, SPAG11A, SPAG11B, SPAG8, SPCS1, SPEG, SPEM1,
SPEM2, SPIB, SPICE1, SPIDR, SPMIP1, SPMIP4, SPN, SPON2, SPOPL, SPOUT1, SPPL2B, SPRTN, SPRY2, SPTBN4, SQLE, SRCAP, SRCIN1, SRD5A1, SREBF2, SREK1, SRGN, SRL, SRP9, SRR, SRRM2-AS1,
SRRT, SRSF2, SRSF3, SRSF4, SSB, SSBP1, SSBP4, SSNA1, SSR3, ST14, ST20-AS1, ST7L, STAMBP, STAMBPL1, STAP1, STAR, STARD13, STARD7, STARD7-AS1, STAT5A, STAT5B, STC2, STIM2, STK3, STK36,
STK40, STKLD1, STOM, STOML2, STRADA, STRIP1, STRN3, STRN4, STT3B, STX10, STX18-AS1, STYXL1, SUFU, SUGP1, SULT1A1, SULT1A2, SULT1A3, SULT1A4, SULT2A1, SUMF1, SUPT16H, SUPT20H, SUPT3H, SUPT5H, SUPT6H,
SUPT7L, SUPV3L1, SURF1, SURF2, SVBP, SYCE2, SYCP2, SYMPK, SYN1, SYNCRIP, SYNE1, SYT1, SYT11, SYT6, SYT7, SYVN1, SZRD1, TAAR3P, TAAR5, TAB3, TACC3, TACO1, TADA2B, TAF1, TAF12,
TAF15, TAF1L, TAF3, TAF5, TAF6, TAF8, TANC2, TANGO6, TAOK1, TAOK3, TAPBPL, TAPT1, TAPT1-AS1, TAS2R40, TAX1BP3, TBC1D16, TBC1D17, TBC1D2, TBC1D22B, TBCEL, TBL3, TBP, TBX21, TBXAS1, TCAP,
TCEANC2, TCF4, TCP1, TCP11L1, TCTN1, TDG, TDO2, TEDC1, TEN1, TEN1-CDK3, TEPSIN, TERC, TERF2IP, TESC, TEX14, TEX46, TEX48, TF, TFAP2A, TFAP4, TFF1, TFRC, TGFB1, TGFBR3L, TGOLN2,
THAP1, THAP2, THAP3, THAP4, THAP6, THAP7, THAP7-AS1, THAP8, THAP9-AS1, THBS3, THSD4, THUMPD3-AS1, TIA1, TIMM22, TIMM8B, TIMP1, TK2, TLE4, TLK1, TLR1, TLR10, TLR6, TLR7, TM2D3, TM4SF5,
TM9SF4, TMA7, TMBIM4, TMCO6, TMED1, TMED10, TMED2, TMEM101, TMEM121B, TMEM131, TMEM147-AS1, TMEM151A, TMEM161B, TMEM168, TMEM169, TMEM175, TMEM178A, TMEM187, TMEM208, TMEM217, TMEM222, TMEM223, TMEM231, TMEM254-AS1, TMEM256,
TMEM256-PLSCR3, TMEM258, TMEM39A, TMEM41B, TMEM42, TMEM79, TMEM80, TMEM86A, TMEM86B, TMEM94, TMPPE, TMPRSS12, TMSB4X, TMTC4, TNFRSF10A-DT, TNFRSF10B, TNFRSF17, TNFRSF1A, TNFSF13B, TNIK, TNNC1, TNRC6B, TNS3, TNS4, TNXA,
TNXB, TOB2, TOE1, TOMM20, TOMM40L, TOMM70, TOP3A, TOPORS, TOR1A, TOR1AIP1, TOR1AIP2, TOR1B, TOX4, TP53, TP53BP1, TP53I3, TP73, TPD52, TPGS1, TPGS2, TPI1P2, TPM1, TPP1, TPRKB, TPT1,
TRA2A, TRA2B, TRAPPC12, TRAPPC2, TRAPPC5, TRAPPC6B, TRERF1, TRIM11, TRIM27, TRIM34, TRIM37, TRIM41, TRIM63, TRIM65, TRIM73, TRIP10, TRIP12, TRIR, TRMT1, TRMT10A, TRMT13, TRMT2A, TRMT61B, TRMU, TRPS1,
TRPV3, TRUB2, TSC1, TSC22D1, TSC22D1-AS1, TSIX, TSKU, TSNAXIP1, TSPAN17, TSPAN3, TSPAN6, TSPOAP1, TSPOAP1-AS1, TSPYL1, TSPYL3, TSPYL4, TSPYL6, TSR1, TSR3, TSTD2, TTC16, TTC17, TTC19, TTC3, TTC31,
TTC9, TTLL11, TTYH1, TUBA1A, TUBA1C, TUBA4B, TUBB3, TUBB4B, TUBD1, TUBG1, TUG1, TXLNA, TXNDC15, TXNL4A, TXNL4B, TXNRD1, TXNRD2, TYW1, TYW1B, TYW2, TYW3, UBA1, UBA52, UBAC1, UBAC2,
UBALD2, UBAP2, UBAP2L, UBE2D1, UBE2G1, UBE2J1, UBE2J2, UBE2L3, UBE2L6, UBE2N, UBE2Q1, UBE2Q2, UBE2Q2P1, UBE2R2, UBE3A, UBE3B, UBE3C, UBIAD1, UBL3, UBN1, UBR2, UBTD1, UBTF, UBXN11, UBXN4,
UCKL1, UFC1, UFD1, UGT2A3, UGT2B10, UGT2B7, ULK4, UNC119B, UNC13D, UNC79, UNC93A, UPK1B, UQCR10, UQCRH, URGCP, UROD, USE1, USF1, USF2, USHBP1, USP20, USP21, USP22, USP25, USP31,
USP34, USP35, USP37, USP38, USP4, USP47, USP53, USP7, UTP20, UTP3, UVRAG, VAC14, VAMP2, VAMP3, VAPA, VAV1, VEGFB, VEZF1, VEZT, VIM, VKORC1, VLDLR-AS1, VMA22, VMAC, VPS16,
VPS26C, VPS28, VPS29, VPS35L, VPS37A, VPS50, VPS52, VPS9D1, VSNL1, VTI1A, VWF, WAC-AS1, WAPL, WASL, WBP1, WBP11, WDFY3, WDFY3-AS2, WDFY4, WDHD1, WDR13, WDR18, WDR26, WDR37, WDR46,
WDR53, WDR54, WDR7, WDR73, WDR74, WDR97, WIPF2, WNT1, WRAP53, WWTR1-AS1, XAF1, XIRP1, XIST, XKR6, XKR7, XPO6, XPO7, XRRA1, XYLT2, YARS1, YARS2, YDJC, YES1, YIPF2, YIPF3,
YIPF6, YOD1, YTHDC1, YTHDF3, YWHAB, YWHAE, YWHAG, YWHAH, YWHAH-AS1, YY1, YY1AP1, ZBBX, ZBED5, ZBED5-AS1, ZBED6, ZBTB11, ZBTB11-AS1, ZBTB17, ZBTB20-AS1, ZBTB25, ZBTB35, ZBTB4, ZBTB40, ZBTB43, ZC3H11A,
ZC3H13, ZC3H15, ZC3H4, ZC3H6, ZC3H7A, ZC3HC1, ZCCHC7, ZCCHC9, ZCWPW1, ZDHHC12, ZDHHC15, ZDHHC18, ZDHHC2, ZDHHC3, ZDHHC7, ZEB1-AS1, ZEB2, ZFAND5, ZFAS1, ZFAT, ZFC3H1, ZFHX2, ZFP36, ZFP37, ZFP64,
ZFPL1, ZFR, ZFX, ZFX-AS1, ZFY, ZFYVE28, ZGLP1, ZHX2, ZIC1, ZIC2, ZIC3, ZIM2, ZKSCAN5, ZMAT5, ZMYM5, ZMYM6, ZMYND12, ZMYND8, ZNF121, ZNF143, ZNF146, ZNF154, ZNF16, ZNF175, ZNF182,
ZNF185, ZNF189, ZNF207, ZNF214, ZNF219, ZNF225, ZNF226, ZNF227, ZNF23, ZNF236-DT, ZNF25, ZNF273, ZNF280C, ZNF280D, ZNF292, ZNF300, ZNF318, ZNF319, ZNF32, ZNF326, ZNF329, ZNF333, ZNF34, ZNF350, ZNF354B,
ZNF385A, ZNF428, ZNF432, ZNF436-AS1, ZNF48, ZNF484, ZNF497, ZNF503-AS2, ZNF517, ZNF518A, ZNF518B, ZNF524, ZNF559, ZNF559-ZNF177, ZNF561, ZNF562, ZNF570, ZNF573, ZNF577, ZNF580, ZNF581, ZNF582, ZNF585A, ZNF585B, ZNF589,
ZNF592, ZNF608, ZNF613, ZNF614, ZNF615, ZNF629, ZNF644, ZNF649, ZNF668, ZNF681, ZNF688, ZNF689, ZNF692, ZNF711, ZNF747, ZNF764, ZNF768, ZNF775, ZNF785, ZNF790, ZNF790-AS1, ZNF793, ZNF8, ZNF81, ZNF821,
ZNF85, ZNHIT2, ZRANB2-DT, ZSCAN12, ZSCAN18, ZSCAN30, ZZZ3
